Gene list: CLATHRIN-COATED VESICLE
Species: Homo sapiens
Database: Enrichr library COMPARTMENTS Curated 2025
Set type: proteins located in a subcellular compartment
Resource: https://compartments.jensenlab.org/Search

Genes (163):
RAB5A, GAK, TNK2, LDLR, FCHO2, RAB13, DENND1A, VAMP3, GGA2, VAMP4, OCRL, INPP5F, AP2A2, EREG, MALL, SORT1, CLVS2, DNAJC5, STON2, SYNRG, EGFR, CLVS1, APOE, ENTHD1, CD74,
FZD2, GPR107, CD207, SLC2A8, FURIN, SLC18A2, GOPC, VPS33B, VAMP2, FCGR1A, RAB8B, HBEGF, EPN3, SNAP91, SLC2A4, HSPA8, AVPR2, NECAP2, LDLRAP1, DNAJC6, ECE1, PIK3C2A, VTI1A, SLC18A3, GAD1,
WNT5A, TGFA, VPS41, SFTPA1, AP1S3, TARP, CD3D, EPGN, VWF, AP1G2, DVL2, AP2S1, SYT1, EPN2, AP1S2, DAB2, NUMB, AREG, SYT2, HLA-DRA, CLINT1, CRACR2A, AAK1, TFRC, AP4B1,
IGF2R, AP2M1, RAB14, SLC32A1, AP2A1, SFTPC, RAB8A, CHRM2, SFTPD, PHETA1, AP1M1, CLTB, CD9, KIAA0319, UNC13D, TMED9, STEAP2, EGF, NLRP3, GAD2, CLTA, NECAP1, HIP1R, HLA-DRB1, VAMP7,
APOLD1, STX6, FZD4, BTC, AP2B1, LMBRD1, RAB3A, APOB, DNM2, HAX1, SGIP1, AP1B1, FZD5, CD4, RASSF9, M6PR, AP1M2, SLC17A7, AP1S1, SYT9, RAB12, STON1, SCAMP1, SH3GL2, SCARB2,
SNX3, AFTPH, CTLA4, HLA-DQA2, PHETA2, HLA-DPA1, CFTR, CLBA1, SPG21, RAB27B, HLA-DRB5, AP1G1, VAMP8, ADRB2, SNX9, IL7R, LRP2, TF, NCALD, TGOLN2, RAB35, ATP7A, SLC18A1, HLA-DQA1, TMED10,
SFTPA2, SFTPB, PICALM, RORA, HIP1, CLTC, CLTCL1, MYCBPAP, TYRP1, HLA-DQB2, HLA-DRB3, EPN1, CEMIP
